Organism: Drosophila melanogaster
Source: Alliance of Genome Resources curated wild-type expression

Genes expressed here (2):
- Ddc (Dopa decarboxylase): (adult stage, in situ reporter) PMID:22807684
- ple (pale): (adult stage, in situ reporter) PMID:22807684; (adult stage, in situ reporter) PMID:25548178; 1 more

Structure: dopaminergic PAM neuron 3
A dopaminergic neuron of the PAM cluster whose axonal fibers arborize in the posterior and surface layers of beta lobe slice 2 (Tanaka et al., 2008; Aso et al., 2014) and, more sparsely, in the anterior layer of beta' lobe slice 2 (Aso et al., 2010; Aso et al., 2014). Before entering the beta lobe, fibers branch off to project to the opposite hemisphere (Tanaka et al., 2008). Its dendrites are found in the superior medial protocerebrum, the crepine and, to a lesser extent, the superior intermediate protocerebrum (Aso et al., 2014). There are around 4 neurons of this type in each hemisphere (Tanaka et al., 2008; Aso et al., 2014; Li et al., 2020).
Identifier: FBbt:00100231
Synonyms: MB-M3; mushroom body medial lobe arborizing neuron 3; PAM-03; PAM-beta2beta'2a; PAM03
Parent terms: is a adult dopaminergic PAM neuron
